Set: MPT_EMBRYO_TUMOR
Species: Mus musculus
Database: MSigDB 2026.2.Mm, tumour phenotype ontology
Description: presence of an unspecified tumor or aberrant growth in a prenatal organism
Exact source: MP:0014018

Members (18):
Actn4, H13, Ehbp1l1, Auts2, Dmxl2, Flvcr2, Gm5544, Cmip, Xpnpep1, Gas2l2, B9d2, Kifbp, Col4a2, Fut8, Pthlh, Slc20a2, Prmt7, Coro1c
